# positive regulation of focal adhesion disassembly (GO:0120183)

Organism: Mus musculus
Source: miEAA, GO Annotations indirect mature

microRNAs (32):
mmu-miR-103-3p, mmu-miR-10a-5p, mmu-miR-10b-5p, mmu-miR-139-5p, mmu-miR-15a-5p, mmu-miR-208a-5p, mmu-miR-290a-5p, mmu-miR-292a-5p, mmu-miR-297a-5p, mmu-miR-3082-5p, mmu-miR-3095-5p, mmu-miR-30d-5p, mmu-miR-3108-5p, mmu-miR-329-3p, mmu-miR-339-5p, mmu-miR-340-5p, mmu-miR-362-3p, mmu-miR-362-5p, mmu-miR-381-3p, mmu-miR-425-5p, mmu-miR-466f-3p, mmu-miR-466i-3p, mmu-miR-466l-3p, mmu-miR-466m-3p, mmu-miR-466o-3p,
mmu-miR-5101, mmu-miR-5135, mmu-miR-539-3p, mmu-miR-665-3p, mmu-miR-669f-3p, mmu-miR-706, mmu-miR-873a-5p
